abnormal tail
Xenopus laevis, Xenbase phenotype annotations

Abnormality of tail.

Identifier: XPO:0100726
Synonyms: abnormality of tail

Genes whose perturbation gives this phenotype (2):
- dkk1.L (dickkopf WNT signaling pathway inhibitor 1 L homeolog): mRNA injection PMID:38968117
- dkk1.S (dickkopf WNT signaling pathway inhibitor 1 S homeolog): mRNA injection PMID:38968117
